intracellular cholesterol transport (GO:0032367)
Danio rerio, FishEnrichr library GO Biological Process GeneRIF Predicted zscore

Set type: genes predicted for the term from their co-expression with genes already linked to it

Genes (72):
apoa4b.1, aldh7a1, slc16a7, pllp, dlc, angptl3, shbg, sdc2, cdo1, igfbp2a, elovl2, csad, cxadr, cyp3a65, foxa3, gata6, rbp4, furina, gamt, kcng4b, agt, f10, apoba, mafba, hsd17b4,
dio2, fgf19, leg1.2, gapdh, ihha, met, foxo1a, onecutl, cldn15lb, leg1.1, tfr2, foxa2, mttp, slco1d1, dio1, hamp, gpx4a, ezra, myo1b, plxnb2a.1, irf3, pgrmc1, tm4sf5, cat, abcc4,
grna, slc26a2, osbpl2b, tfa, hnf1ba, igf1, gcgra, cyp27b1, tm4sf4, esr2b, slc31a1, cyp1a, aldh1l1, igfbp1a, ar, fn1b, eepd1, lnx2b, mthfd1b, sod1, tlr3, nr5a2
